Organism: Mus musculus (genes given as human orthologs)
Source: Harmonizome dataset MPO Gene-Phenotype Associations
Set type: phenotype
Association: gene-phenotype associations from phenotyping studies of knockout mice
Measurement: association by various assays depending on phenotype

Genes (174):
CD44, GRM2, BAX, CDX2, PKN1, LRP5, DUSP4, SNCG, CCN1, CCDC86, TREX2, RASD1, TNFRSF25, WDR83, DAPK1, HRK, DNM1L, KLF13, MAPK8IP1, SLC6A3, UNC5A, MAP3K12, IRF3, RAPGEF3, BCL2L11,
CD274, CAMK2D, TNFRSF1A, GLRX, PAWR, GLIPR1, REL, BACH1, MMP9, CASP7, MAP2K6, DAP3, BID, CASP3, SMAD3, HAVCR2, MAP3K6, BCL2L12, ERO1A, CCL13, PTGS2, MAPK9, BBC3, FASLG, TRPC5,
MAP2K3, PLG, CHEK2, E2F1, MAPK8, MAOB, PRKDC, PTPN6, APAF1, BUB1, MUC2, NOX4, TMEM109, DTX1, EEF1E1, SRR, MEFV, PDGFRB, BAG6, STIM2, TGFB3, CEBPB, H2BC11, DCC, PACS2,
ETS1, TP53, DEF6, BNIP3, PERP, CASP4, RNASEL, RET, RHOH, NTF4, OTUD7B, SPPL2A, TICAM1, TLR4, FAH, AGER, FCGR2B, TAF4, CXCR4, AGTR2, SIM1, FADD, SPP1, TNF, MTOR,
ENDOG, FGF8, PRKCQ, JUN, S1PR2, PTPN11, STEAP3, NOA1, TLR2, PARP1, MAGED1, CAMK2G, DFFA, TNFRSF1B, MUTYH, CASP6, NCOA3, MDM4, SH3GLB1, SNCA, DNASE1, NOS1, PPP1R9B, RASSF5, SPOUT1,
HIPK2, PLA2G4A, GPR37, CASP9, INPP5D, TP63, GZMB, GRIN1, MAPKAPK2, CNBP, HIF1A, UCP2, CYP11A1, PIK3CA, DDIT3, TRIM27, BMF, CTSB, MDM2, PRKCE, STAT1, MAPK10, FAF1, CD247, ITGAM,
CASP12, RB1, NGFR, NDRG1, SURF1, SOSTDC1, FOXO3, NR3C1, PTPN22, LCN2, MAPT, FAS, AIFM1, EGLN3, SARM1, BIRC3, UBE2K, IFNG, PANX1, CDK6, PRF1, THBS1, TRADD, THBS2

Set: decreased apoptosis
less than normal cell death (Mammalian Phenotype Ontology, MP_0006043)
Link: http://www.informatics.jax.org/searches/Phat.cgi?id=MP:0006043
